Organism: Dictyostelium discoideum
Source: Gene Ontology annotations
Aspect: molecular function
Evidence codes: IBA biological aspect of ancestor; IDA direct assay; IEA electronic annotation

Genes annotated directly (4):
- DDB_G0274511 (peptidase S10 family protein): enables, IEA; IBA
- DDB_G0280105: enables, IEA; IBA
- DDB_G0291912: enables, IEA; IBA
- pscA (hypothetical protein): enables, IDA PMID:12843630; IEA; IBA

GO term: serine-type carboxypeptidase activity
Catalysis of the hydrolysis of a single C-terminal amino acid residue from the C-terminus of a polypeptide chain by a catalytic mechanism that involves a catalytic triad consisting of a serine nucleophile that is activated by a proton relay involving an acidic residue (e.g. aspartate or glutamate) and a basic residue (usually histidine).
Identifier: GO:0004185
Synonyms: serine carboxypeptidase activity
Parent terms: is a carboxypeptidase activity; is a serine-type exopeptidase activity
Child terms with annotated genes: serine-type D-Ala-D-Ala carboxypeptidase activity (1)
